Organism: Homo sapiens
Source: DisGeNET, all sources
Class: Finding

Score 0.1 to 0.3 (16):
ACTA2, ELN, FBN1, FOXE3, LOX, SMAD3, MAT2A, MYH11, MYLK, NOTCH3, PRKG1, TGFB2, TGFB3, TGFBR1, TGFBR2, MFAP5

Disease: Dural ectasia
UMLS: C1851712
